Organism: Homo sapiens
Source: Harmonizome
SNP-phenotype associations curated by ClinVar users from various sources

SYNGAP1 (Mental retardation, autosomal dominant 5)
RAI1 (Smith-Magenis syndrome; Smith-Magenis syndrome (SMS) is a complex genetic disorder characterized by variable intellectual deficit, sleep disturbance, craniofacial and skeletal anomalies, psychiatric disorders, and speech and motor delay. (Orphanet Rare Disease Ontology, Orphanet_819))
COL3A1 (Ehlers-Danlos syndrome, type 4)
HSD17B4 (Gonadal dysgenesis with auditory dysfunction, autosomal recessive inheritance)
TTN (Familial hypertrophic cardiomyopathy 9)
FBN2 (Congenital contractural arachnodactyly)
PC (Pyruvate carboxylase deficiency; Pyruvate carboxylase (PC) deficiency is a rare neurometabolic disorder characterized by metabolic acidosis, failure to thrive, developmental delay, and recurrent seizures at an early age in severely affected patients. (Orphanet Rare Disease Ontology, Orphanet_3008))
KCTD1 (Scalp ear nipple syndrome)
PDP1 (Pyruvate dehydrogenase phosphatase deficiency; Pyruvate dehydrogenase phosphatase deficiency is a very rare subtype of pyruvate dehydrogenase deficiency (PDHD, see this term) characterized by lactic acidemia in the neonatal period. (Orphanet Rare Disease Ontology, Orphanet_79246))
ABCB1 (Colchicine resistance)
SLC2A9 (Renal hypouricemia 2)
GPD1L (Brugada syndrome 2)
FOXP3 (Insulin-dependent diabetes mellitus secretory diarrhea syndrome)
GJB2 (Deafness, autosomal recessive 1A)
SCN1B (Generalized epilepsy with febrile seizures plus, type 1)
PRX (Charcot-Marie-Tooth disease, type IVF)
NAGA (Schindler disease, type 1; Alpha-N-acetylgalactosaminidase (NAGA) deficiency type 1 is a very rare and severe type of NAGA deficiency (see this term) characterized by infantile neuroaxonal dystrophy. (Orphanet Rare Disease Ontology, Orphanet_79279))
SH3PXD2B (Borrone Di Rocco Crovato syndrome)
FERMT1 (Kindler's syndrome)
ARID1A (Mental retardation, autosomal dominant 14)
PRDM16 (Left ventricular noncompaction 8)
CCN6 (Progressive pseudorheumatoid dysplasia)
VCL (Dilated cardiomyopathy 1W)
CD40 (Immunodeficiency with hyper IgM type 3)
FBXO7 (Parkinson disease 15)
ATP6V0A2 (Cutis laxa with osteodystrophy)
SCN1B (Atrial fibrillation, familial, 13)
GLB1 (Juvenile GM>1< gangliosidosis; GM1 gangliosidosis type 2 is a clinically variable, infancy or childhood-onset form of GM1 gangliosidosis (see this term) characterized by normal early development and psychomotor regression between seven months and three years of age. (Orphanet Rare Disease Ontology, Orphanet_79256))
PROC (Thrombophilia, hereditary, due to protein C deficiency, autosomal recessive)
VIPAS39 (Arthrogryposis, renal dysfunction, and cholestasis 2)

Collection: ClinVar Gene-Phenotype Associations
